Organism: Rattus norvegicus
Source: miEAA, GO Annotations mature

microRNAs (1):
- rno-miR-322-5p

microRNA set: negative regulation of store-operated calcium entry (GO:0106128)
